Organism: Homo sapiens
Source: Harmonizome dataset HMDB Metabolites of Enzymes
Set type: metabolite
Association: protein-metabolite associations by manual literature curation
Measurement: association by literature curation

Genes (34):
APOA1, APOA4, APOA5, APOB, APOC3, APOE, CD36, CEL, CES1, CETP, CPT1A, CPT1B, CPT2, DGAT1, DGAT2, LIPA, LIPC, LIPE, LIPF, LIPG, LPL, MGLL, MOGAT1, MOGAT2, MOGAT3,
MTTP, P4HB, PLB1, PNLIP, PNLIPRP1, PNLIPRP2, PNPLA3, PNPLA4, SLC27A1

Set: TG(22:4(7Z,10Z,13Z,16Z)/22:6(4Z,7Z,10Z,13Z,16Z,19Z)/22:6(4Z,7Z,10Z,13Z,16Z,19Z))
Link: http://www.hmdb.ca/metabolites/HMDB54899
